Organism: Xenopus laevis
Source: Alliance of Genome Resources disease annotations
Evidence codes: IEA electronic annotation

Associated genes (13):
- apoa4.L (apolipoprotein A4 L homeolog): implicated via orthology, IEA based on APOA4 (Hsa)
- fgf10.S (fibroblast growth factor 10 S homeolog): implicated via orthology, IEA based on FGF10 (Hsa)
- fgf7.L (fibroblast growth factor 7 L homeolog): implicated via orthology, IEA based on FGF7 (Hsa)
- csf3.L (colony stimulating factor 3 L homeolog): implicated via orthology, IEA based on CSF3 (Hsa)
- cxcl8a.L (C-X-C motif chemokine ligand 8a gene 1 L homeolog): implicated via orthology, IEA based on CXCL8 (Hsa)
- arg1.L (arginase 1 L homeolog): marker via orthology, IEA based on ARG1 (Hsa)
- aqp7.S (aquaporin 7 S homeolog): marker via orthology, IEA based on AQP7 (Hsa)
- fgf10.L (fibroblast growth factor 10 L homeolog): implicated via orthology, IEA based on FGF10 (Hsa)
- aqp7.L (aquaporin 7 L homeolog): marker via orthology, IEA based on AQP7 (Hsa)
- fgf7.S (fibroblast growth factor 7 S homeolog): implicated via orthology, IEA based on FGF7 (Hsa)
- cxcl8a.S (C-X-C motif chemokine ligand 8a gene 1 S homeolog): implicated via orthology, IEA based on CXCL8 (Hsa)
- apoa4.S (apolipoprotein A4 S homeolog): implicated via orthology, IEA based on APOA4 (Hsa)
- csf3.S (colony stimulating factor 3 S homeolog): implicated via orthology, IEA based on CSF3 (Hsa)

Further genes annotated to more specific terms (75):
- apln.L (apelin L homeolog)
- cxcr4.L (C-X-C motif chemokine receptor 4 L homeolog)
- selp.S (selectin P S homeolog)
- col1a1.S (collagen, type I, alpha 1 S homeolog)
- cxcr3.S (C-X-C motif chemokine receptor 3 S homeolog)
- il10.S (interleukin 10 S homeolog)
- tnf.S (tumor necrosis factor S homeolog)
- brinp3.S (bone morphogenetic protein/retinoic acid inducible neural-specific 3 S homeolog)
- cd40.L (CD40 molecule, TNF receptor superfamily member 5 L homeolog)
- adipoq.L (adiponectin, C1Q and collagen domain containing L homeolog)
- gpx1.L (glutathione peroxidase 1 L homeolog)
- f2.L (coagulation factor II, thrombin L homeolog)
- adipoq.S (adiponectin, C1Q and collagen domain containing S homeolog)
- apln.S (apelin S homeolog)
- gpx2.L (glutathione peroxidase 2 L homeolog)
- selp.L (selectin P L homeolog)
- npsr1.L (neuropeptide S receptor 1 L homeolog)
- alpi.L (alkaline phosphatase, intestinal, gene 1 L homeolog)
- col6a3.S (collagen type VI alpha 3 chain S homeolog)
- htra1.S (htra serine peptidase 1 S homeolog)
- gpx1.S (glutathione peroxidase 1 S homeolog)
- ptger4.L (prostaglandin E receptor 4 L homeolog)
- alpi.2.L (alkaline phosphatase, intestinal, gene 2 L homeolog)
- gpx2.S (glutathione peroxidase 2 S homeolog)
- mtrr.L (5-methyltetrahydrofolate-homocysteine methyltransferase reductase L homeolog)
- slc11a1.L (solute carrier family 11 member 1 L homeolog)
- igf2.S (insulin like growth factor 2 S homeolog)
- cd40.S (CD40 molecule, TNF receptor superfamily member 5 S homeolog)
- sell.L (selectin L L homeolog)
- vegfa.L (vascular endothelial growth factor A L homeolog)
- gstm1.S (glutathione S-transferase mu 1 S homeolog)
- serpina1.S (serpin peptidase inhibitor, clade A (alpha-1 antiproteinase, antitrypsin), member 1 S homeolog)
- igf2.L (insulin like growth factor 2 L homeolog)
- vipr1.L (vasoactive intestinal peptide receptor 1 L homeolog)
- cyp24a1.L (cytochrome P450 family 24 subfamily A member 1 L homeolog)
- vip.L (vasoactive intestinal peptide L homeolog)
- cxcr4.S (C-X-C motif chemokine receptor 4 S homeolog)
- stat3.L (signal transducer and activator of transcription 3 gene 1 L homeolog)
- col6a3.L (collagen type VI alpha 3 chain L homeolog)
- igf1r.L (insulin like growth factor 1 receptor L homeolog)
- vegfa.S (vascular endothelial growth factor A S homeolog)
- serpine1.L (serpin peptidase inhibitor, clade E (nexin, plasminogen activator inhibitor type 1), member 1 L homeolog)
- duox2.S (dual oxidase 2 S homeolog)
- cdkn1a.S (cyclin-dependent kinase inhibitor 1A S homeolog)
- kdr.S (kinase insert domain receptor S homeolog)
- duox2.L (dual oxidase 2 L homeolog)
- cxcr3.L (C-X-C motif chemokine receptor 3 L homeolog)
- serpina1.L (serpin peptidase inhibitor, clade A (alpha-1 antiproteinase, antitrypsin), member 1 L homeolog)
- vipr1.S (vasoactive intestinal peptide receptor 1 S homeolog)
- hnmt.S (histamine N-methyltransferase S homeolog)
- gc.S (group-specific component (vitamin D binding protein) S homeolog)
- gstt1.L (glutathione S-transferase theta 1 L homeolog)
- tnf.L (tumor necrosis factor L homeolog)
- chrna7.L (cholinergic receptor, nicotinic alpha 7 L homeolog)
- jak2.S (Janus kinase 2 (a protein tyrosine kinase) S homeolog)
- sell.S (selectin L S homeolog)
- serpine1.S (serpin peptidase inhibitor, clade E (nexin, plasminogen activator inhibitor type 1), member 1 S homeolog)
- f2.S (coagulation factor II, thrombin S homeolog)
- col1a1.L (collagen, type I, alpha 1 L homeolog)
- jak2.L (Janus kinase 2 (a protein tyrosine kinase) L homeolog)
- acsm3.L (acyl-CoA synthetase medium chain family member 3 L homeolog)
- hnmt.L (histamine N-methyltransferase L homeolog)
- kdr.L (kinase insert domain receptor L homeolog)
- esr2.L (estrogen receptor 2 L homeolog)
- vip.S (vasoactive intestinal peptide S homeolog)
- cyp24a1.S (cytochrome P450 family 24 subfamily A member 1 S homeolog)
- hspa4.L (heat shock protein family A (Hsp70) member 4 L homeolog)
- il10.L (interleukin 10 L homeolog)
- igf1r.S (insulin like growth factor 1 receptor S homeolog)
- chrna7.S (cholinergic receptor, nicotinic alpha 7 S homeolog)
- ptger4.S (prostaglandin E receptor 4 S homeolog)
- htra1.L (htra serine peptidase 1 L homeolog)
- brinp3.L (bone morphogenetic protein/retinoic acid inducible neural-specific 3 L homeolog)
- hspa4.S (heat shock protein family A (Hsp70) member 4 S homeolog)
- cdkn1a.L (cyclin-dependent kinase inhibitor 1A L homeolog)

Disease: colitis
An inflammatory bowel disease that involves inflammation located in colon.
Identifier: DOID:0060180
Synonyms: colitides
Parent terms: is a inflammatory bowel disease; is a colonic disease
Child terms with annotated genes: ischemic colitis (4); chemical colitis (2); ulcerative colitis (77)
